Disease: hypertrophic cardiomyopathy 16
Species: Mus musculus
Database: Alliance of Genome Resources disease annotations
Description: A familial hypertrophic cardiomyopathy that has material basis in heterozygous mutation in the MYOZ2 gene on chromosome 4q26.
Identifier: DOID:0110322
Synonyms: cardiomyopathy familial hypertrophic 16; CMH16; MYOZ2-RELATED CONDITION
Parent terms: is a familial hypertrophic cardiomyopathy
Evidence codes: IEA electronic annotation

Associated genes (1):
- Myoz2 (myozenin 2): implicated via orthology, IEA based on MYOZ2 (Hsa)
